# antigenstimulated

Organism: Homo sapiens
Source: Harmonizome dataset GeneRIF Biological Term Annotations
Set type: biological term
Association: gene-biological term associations from literature-supported statements describing functions of genes
Measurement: association by literature curation

Genes (13):
AKT1, CARD11, CD3G, CTLA4, CX3CR1, FOXP3, FZD5, HLA-G, IL10, IL13, IL5, LILRB1, WNT5A
